Organism: Homo sapiens
Source: Harmonizome dataset GO Biological Process Annotations 2025
Set type: biological process
Association: gene-biological process associations from curated gene annotations
Measurement: association by literature curation

Genes (28):
- APPL2 (adaptor protein, phosphotyrosine interacting with PH domain and leucine zipper 2)
- B2M (beta-2-microglobulin)
- CCL11 (C-C motif chemokine ligand 11)
- CORIN (corin, serine peptidase)
- DPYSL5 (dihydropyrimidinase like 5)
- DYNLT1 (dynein light chain Tctex-type 1)
- EFNB3 (ephrin B3)
- FYCO1 (FYVE and coiled-coil domain autophagy adaptor 1)
- GDI1 (GDP dissociation inhibitor 1)
- GORASP1 (golgi reassembly stacking protein 1)
- HOOK3 (hook microtubule tethering protein 3)
- IL1B (interleukin 1 beta)
- IL6 (interleukin 6)
- MCF2 (MCF.2 cell line derived transforming sequence)
- NF1 (neurofibromin 1)
- NOTCH1 (notch receptor 1)
- PAX6 (paired box 6)
- PCM1 (pericentriolar material 1)
- PTEN (phosphatase and tensin homolog)
- PTN (pleiotrophin)
- RAPGEF2 (Rap guanine nucleotide exchange factor 2)
- REST (RE1 silencing transcription factor)
- SORL1 (sortilin related receptor 1)
- THY1 (Thy-1 cell surface antigen)
- TNF (tumor necrosis factor)
- WNT3A (Wnt family member 3A)
- WNT7A (Wnt family member 7A)
- YWHAH (tyrosine 3-monooxygenase/tryptophan 5-monooxygenase activation protein eta)

Set: negative regulation of neurogenesis
Any process that stops, prevents, or reduces the frequency, rate or extent of neurogenesis, the origin and formation of neurons. (Gene Ontology, GO_0050768)
Link: http://amigo.geneontology.org/amigo/term/GO:0050768
